Organism: Rattus norvegicus
Source: miEAA, GO Annotations indirect mature

microRNAs (3):
rno-miR-200a-3p, rno-miR-127-3p, rno-miR-208b-3p

microRNA set: transcription corepressor binding (GO:0001222)
